Organism: Xenopus laevis
Source: Alliance of Genome Resources disease annotations
Evidence codes: IEA electronic annotation

Associated genes (1):
- ercc4.L (excision repair cross-complementation group 4 L homeolog): implicated via orthology, IEA based on ERCC4 (Hsa)

Disease: xeroderma pigmentosum group F
A xeroderma pigmentosum characterized by milder symptoms and later onset of skin cancer that has material basis in homozygous or compound heterozygous mutation in the ERCC4 gene on chromosome 16p13.
Identifier: DOID:0110848
Synonyms: Xeroderma Pigmentosum, Complementation Group F; xeroderma pigmentosum, type F; xeroderma pigmentosum, type F/Cockayne syndrome; xeroderma pigmentosum VI; XP6; XPF
Parent terms: is a xeroderma pigmentosum
